# CUL4A

Organism: Homo sapiens
Source: miEAA, miRTarBase mature

microRNAs (18):
- hsa-miR-103a-3p
- hsa-miR-106a-5p
- hsa-miR-137-3p
- hsa-miR-16-5p
- hsa-miR-18a-5p
- hsa-miR-193b-3p
- hsa-miR-196a-3p
- hsa-miR-23b-3p
- hsa-miR-4432
- hsa-miR-4453
- hsa-miR-451b
- hsa-miR-4538
- hsa-miR-4696
- hsa-miR-615-3p
- hsa-miR-635
- hsa-miR-6501-3p
- hsa-miR-6774-5p
- hsa-miR-9-5p
